Set: FLUOROURACIL
Species: Homo sapiens
Database: Harmonizome dataset DGIdb Drug Targets 2026
Link: https://dgidb.org/results?searchType=drug&searchTerms=FLUOROURACIL
Set type: drug
Association: protein-drug associations by data aggregation and curation
Measurement: association by data aggregation

Genes (121):
SLC22A16, NLGN1, TWIST1, TMEM167A, WNT5B, ABCA2, COLEC10, FPGS, TPT1, UPB1, CHN2, MEGF11, IGFBP3, KHDRBS3, DLG5, ALCAM, REV3L, OSGEP, CYP4X1, PARD3B, GALNT14, DPYD, MUTYH, EXO1, LGR5,
CCNK, GNL3, PPP2R5D, PERP, TP53AIP1, NPTXR, RGS5, KLC1, NT5C1A, ABCG1, HMMR, IGF2BP2, CBR1, CDC25C, XRCC3, MECP2, FOXO1, COL6A3, DTYMK, ENOSF1, SMAD4, ERCC6, GCKR, CSPG4, IL11,
MYB, RALBP1, ALDH3A1, MUC2, TYMP, ATRX, KLC3, CBR3, IRS1, RBX1, CCL2, DKK1, MSH6, ERCC1, SELE, ABCC5, RAD51C, SLC19A1, CDKN1A, IL6R, TYMS, HSPA5, HLA-DQA1, TSHB, PTPRC,
CYP2A6, ABCC2, MTHFR, HLA-DQB1, CYP1B1, CYP2C8, E2F1, MLH1, CCND1, ITGAL, ABCC4, CYP2E1, FAS, ATM, KCNQ1, GNAS, PIK3R2, CYP19A1, HLA-DRB1, FGFR4, IL2RA, HBB, PTEN, BIRC5, ABCC1,
INSR, BAX, NOS1, BRAF, SCN1A, CXCL8, MAP2K1, AURKA, NRAS, FGFR2, BDNF, PIK3CA, TP53, PDGFRB, TOP2A, APEX1, ABCB1, EGFR, ALDH1A1, CYP2C19, CYP3A4
